Compounds and their targets, Probes & Drugs
Organism: Homo sapiens
Each line gives the genes, then the name.

P2RY4 (agonist, partial agonist; biochemical pActivity 5.1); RFBF (biochemical pActivity 4.46); P2RY2 (cellular pActivity 4.42) -> Cytidine-5'-Triphosphate
P2RY4 (agonist; biochemical pActivity 7.1) -> (N)methanocarba-UTP
P2RY4 (agonist; biochemical pActivity 7.21) -> MRS2927
P2RY4 (antagonist; biochemical pActivity 6.63) -> PSB-16133
P2RY4 (biochemical pActivity 7.64; cellular pActivity 7.64); P2RY2 (agonist; biochemical pActivity 7.5; cellular pActivity 6.86) -> PD050274
P2RY4 (cellular pActivity 4.88) -> Indophagolin
P2RY4 (cellular pActivity 5.03); P2RY6 (cellular pActivity 5.16); P2RY2 (agonist; biochemical pActivity 6.9; cellular pActivity 6.87) -> PSB1114
P2RY4 (cellular pActivity 5.62); P2RY2 (agonist; biochemical pActivity 8.1; cellular pActivity 8.1) -> MRS2698
P2RY4 (cellular pActivity 6.1); P2RY6 (cellular pActivity 5.82); P2RY2 (agonist; biochemical pActivity 7.3; cellular pActivity 7.38) -> PD051804
P2RY4 (partial agonist; biochemical pActivity 5.1) -> ITP
P2RY4 (partial agonist; biochemical pActivity 5.3; cellular pActivity 5.3) -> PD049609
P2RY6 (agonist; biochemical pActivity 6.18; cellular pActivity 6.18); NT5E (cellular pActivity 5.74); P2RY14 (cellular pActivity 7.96) -> MRS2782
P2RY6 (agonist; biochemical pActivity 6.7) -> Up3U
P2RY6 (agonist; biochemical pActivity 7.2; cellular pActivity 7.16) -> PD048901
P2RY6 (agonist; biochemical pActivity 7.55) -> UDP-beta-S
P2RY6 (agonist; biochemical pActivity 7.64; cellular pActivity 7.64); P2RY4 (cellular pActivity 7.16); P2RY2 (cellular pActivity 7.18) -> MRS4162-BODIPY conjugate
P2RY6 (agonist; biochemical pActivity 7.82) -> MRS2693
P2RY6 (agonist; biochemical pActivity 7.9) -> MRS2957
P2RY6 (agonist; biochemical pActivity 8.1) -> Rp-5-OMe-UDPalphaB
P2RY6 (antagonist; biochemical pActivity 5.37; cellular pActivity 5.46) -> TIM-38
P2RY6 (antagonist; biochemical pActivity 5.52) -> MRS4841
P2RY6 (antagonist; biochemical pActivity 6.9) -> MRS2567
P2RY6 (biochemical pActivity 5.85; cellular pActivity 7.71); CYP2C9 (biochemical pActivity 4.63) -> P2Y6R antagonist 1
P2RY6 (cellular pActivity 5.76) -> Deoxyuridine-5'-Diphosphate
P2RY6 (cellular pActivity 6.13); P2RY2 (cellular pActivity 6.19); P2RY4 (agonist; biochemical pActivity 7.6; cellular pActivity 7.64) -> MRS4062
P2RY6 (cellular pActivity 6.33); P2RY2 (cellular pActivity 5.75) -> PD119331
P2RY6 (cellular pActivity 6.35); P2RY14 (agonist; biochemical pActivity 8.72; cellular pActivity 8.72) -> PD052129
P2RY6 (cellular pActivity 7.86) -> PD045287
P2RY6 (partial agonist; biochemical pActivity 6.1; cellular pActivity 6.32); P2RY2 (agonist; biochemical pActivity 5.7; cellular pActivity 6.12); P2RY4 (cellular pActivity 5.23) -> PD051420
P4HA1 (biochemical pActivity 4.15) -> PYROCATECHUIC ACID
P4HA1 (biochemical pActivity 4.74); FOLH1 (biochemical pActivity 6.76) -> CAFFEIC ACID
P4HA1 (biochemical pActivity 4.89); FOLH1 (biochemical pActivity 5.4) -> DIHYDROCAFFEIC ACID
P4HA1 (biochemical pActivity 5.05) -> DL -3,4-Dihydroxymandelic acid
P4HA1 (biochemical pActivity 5.2); MIF (biochemical pActivity 4.76); P4HTM (biochemical pActivity 5.26) -> PYRIDINE-2,5-DICARBOXYLIC ACID
P4HA1 (modulator) -> LUFIRONIL
P4HA1 (modulator) -> SAFIRONIL
P4HB (biochemical pActivity 4.13) -> PDI-IN-3
P4HB (biochemical pActivity 4.58) -> ML311 Analog
P4HB (biochemical pActivity 4.81); TRPV1 (biochemical pActivity 5.01; cellular pActivity 4.9); TRPA1 (biochemical pActivity 4.79) -> LIQUIRITIN
P4HB (biochemical pActivity 4.98) -> PACMA 31
